Organism: Homo sapiens
Source: Harmonizome dataset Rummagene Transcription Factor Associations 2026
Set type: transcription factor
Association: gene-transcription factor associations from automated text-mining of biomedical literature
Measurement: association by text-mining

Genes (24):
- DENND10 (DENN domain containing 10)
- F11R (F11 receptor)
- FAM3C (FAM3 metabolism regulating signaling molecule C)
- FLI1 (Fli-1 proto-oncogene, ETS transcription factor)
- FSCN1 (fascin actin-bundling protein 1)
- FXN (frataxin)
- FZD7 (frizzled class receptor 7)
- GMFB (glia maturation factor beta)
- GOLM1 (golgi membrane protein 1)
- HDAC11 (histone deacetylase 11)
- HDAC2 (histone deacetylase 2)
- HLTF (helicase like transcription factor)
- HMGA2 (high mobility group AT-hook 2)
- HOXA9 (homeobox A9)
- IFNB1 (interferon beta 1)
- IGF1R (insulin like growth factor 1 receptor)
- ILK (integrin linked kinase)
- IRS1 (insulin receptor substrate 1)
- IRS2 (insulin receptor substrate 2)
- ITGB8 (integrin subunit beta 8)
- JADE1 (jade family PHD finger 1)
- JAG1 (jagged canonical Notch ligand 1)
- KLF4 (KLF transcription factor 4)
- KLF5 (KLF transcription factor 5)

Gene set: PMC11648501-evcna-2-3-202-SupplementaryMaterials.pdf-19-ETS1_ETS1
Study: PMC11648501
